L-serine ammonia-lyase activity
Arabidopsis thaliana, Gene Ontology annotations

Catalysis of the reaction: L-serine = pyruvate + NH4+.

Identifier: GO:0003941
Synonyms: L-serine deaminase activity; L-serine hydro-lyase (deaminating) activity
Parent terms: is a ammonia-lyase activity
Aspect: molecular function
Evidence codes: IBA biological aspect of ancestor; IDA direct assay; IEA electronic annotation

Genes annotated directly (1):
- SR (serine racemase): enables, IDA PMID:16483618; IEA; IBA
